anaphase-promoting complex-dependent catabolic process
Aspergillus nidulans FGSC A4, Gene Ontology annotations

The chemical reactions and pathways resulting in the breakdown of a protein or peptide by hydrolysis of its peptide bonds, initiated by the covalent attachment of ubiquitin, with ubiquitin-protein ligation catalyzed by the anaphase-promoting complex, and mediated by the proteasome.

Identifier: GO:0031145
Synonyms: anaphase-promoting complex-dependent proteasomal ubiquitin-dependent protein breakdown; anaphase-promoting complex-dependent proteasomal ubiquitin-dependent protein catabolic process; anaphase-promoting complex-dependent proteasomal ubiquitin-dependent protein catabolism; anaphase-promoting complex-dependent proteasomal ubiquitin-dependent protein degradation; APC-dependent proteasomal ubiquitin-dependent protein catabolic process; APC-dependent proteasomal ubiquitin-dependent protein catabolism
Parent terms: is a proteasome-mediated ubiquitin-dependent protein catabolic process
Aspect: biological process
Evidence codes: IBA biological aspect of ancestor; IEA electronic annotation

Genes annotated directly: involved in, IEA (4):
ANIA_03111, ANIA_05133, ANIA_10206, ANIA_10394

Genes annotated directly: involved in, IBA (7):
- ANIA_01982 (WD40 repeat domain-containing protein)
- ANIA_02965 (protein cdhA)
- ANIA_04735 (putative anaphase-promoting complex subunit Apc5)
- ANIA_05495 (putative ubiquitin conjugating enzyme (UbcK))
- ANIA_06854 (Apc13 domain protein)
- bimA
- bimE

Genes annotated directly: involved in, IBA; IEA (5):
- ANIA_00814 (protein cdc20)
- ANIA_00905 (putative anaphase-promoting complex component Cut20/Apc4)
- ANIA_00911 (anaphase promoting complex subunit DOC1)
- ANIA_08002 (anaphase promoting complex subunit CDC16)
- ANIA_08013 (anaphase promoting complex subunit CDC23)
